GO term: membrane depolarization during AV node cell action potential
Species: Homo sapiens
Database: Gene Ontology annotations
Description: The process in which AV node cardiac muscle cell membrane potential changes in the depolarizing direction from the negative resting potential towards the positive membrane potential that will be the peak of the action potential.
Identifier: GO:0086045
Synonyms: membrane depolarization during atrioventricular node cardiac muscle cell action potential; membrane depolarization during AV node cardiac muscle cell action potential
Parent terms: is a membrane depolarization during cardiac muscle cell action potential; part of AV node cell action potential
Aspect: biological process
Evidence codes: IMP mutant phenotype; ISS sequence or structural similarity

Genes annotated directly (5):
- SCN5A (sodium voltage-gated channel alpha subunit 5): involved in, IMP PMID:18616619
- CACNB2 (calcium voltage-gated channel auxiliary subunit beta 2): involved in, IMP PMID:17224476
- CACNA1G (calcium voltage-gated channel subunit alpha1 G): involved in, ISS
- CACNA1C (calcium voltage-gated channel subunit alpha1 C): involved in, IMP PMID:26253506
- TRPM4 (transient receptor potential cation channel subfamily M member 4): involved in, IMP PMID:27207958
